Gene list: tRNA transcription by RNA polymerase III
Species: Homo sapiens
Database: Harmonizome dataset GO Biological Process Annotations 2023
Description: The synthesis of transfer RNA (tRNA) from a DNA template by RNA Polymerase III (Pol III), originating at a Pol III promoter. (Gene Ontology, GO_0042797)
Link: http://amigo.geneontology.org/amigo/term/GO_0042797
Set type: biological process
Association: gene-biological process associations from curated gene annotations
Measurement: association by literature curation

Genes (8):
- GTF3C6 (general transcription factor IIIC subunit 6)
- GTF3C4 (general transcription factor IIIC subunit 4)
- GTF3C1 (general transcription factor IIIC subunit 1)
- GTF3C5 (general transcription factor IIIC subunit 5)
- POLR2F (RNA polymerase II, I and III subunit F)
- POLR2L (RNA polymerase II, I and III subunit L)
- GTF3C2 (general transcription factor IIIC subunit 2)
- GTF3C3 (general transcription factor IIIC subunit 3)
